patent ductus arteriosus
Rattus norvegicus, Rat Genome Database disease ontology annotations

A congenital heart defect characterized by the persistent opening of fetal DUCTUS ARTERIOSUS that connects the PULMONARY ARTERY to the descending aorta (AORTA, DESCENDING) allowing unoxygenated blood to bypass the lung and flow to the PLACENTA. Normally, the ductus is closed shortly after birth.

Identifier: DOID:13832
Synonyms: patency of the ductus arteriosus; PATENT DUCTUS ARTERIOSUS 1; patent ductus arteriosus familial; patent ductus botalli; PDA; PDA1
Parent terms: is a congenital heart disease
Child terms with annotated genes: Fontaine progeroid syndrome (1); Char syndrome (1); Familial Thoracic Aortic Aneurysm 4 (5); Patent Ductus Arteriosus 2 (1); Patent Ductus Arteriosus 3 (1); Multisystemic Smooth Muscle Dysfunction Syndrome (1)
Evidence codes: ISO sequence orthology; ISS sequence or structural similarity

Genes annotated directly (80):
- Abcc9 (ATP binding cassette subfamily C member 9): ISO from ClinVar PMID:22608503
- Acta1 (actin, alpha 1, skeletal muscle): ISO from ClinVar PMID:25741868
- Acta2 (actin alpha 2, smooth muscle): ISO from ClinVar PMID:15138499
- Actb (actin, beta): ISO from ClinVar PMID:25741868
- Adgrv1 (adhesion G protein-coupled receptor V1): ISO from ClinVar PMID:25741868
- Aff4 (ALF transcription elongation factor 4): ISO from ClinVar PMID:25730767
- Ago4 (argonaute RISC component 4): ISO from ClinVar PMID:25741868
- Agtr1a (angiotensin II receptor, type 1a): ISO from CTD PMID:12904590
- Amer1 (APC membrane recruitment protein 1): ISO from ClinVar PMID:25741868
- Arid1a (AT-rich interaction domain 1A): ISO from ClinVar PMID:25741868
- Arid1b (AT-rich interaction domain 1B): ISO from ClinVar PMID:25674384
- Arvcf (ARVCF, delta catenin family member): ISO from ClinVar PMID:25741868
- Arx (aristaless related homeobox): ISO from ClinVar PMID:25741868
- Bmp2 (bone morphogenetic protein 2): ISO from ClinVar PMID:25741868
- Braf (B-Raf proto-oncogene, serine/threonine kinase): ISO from ClinVar PMID:16439621
- Cacna1f (calcium voltage-gated channel subunit alpha1 F): ISO from ClinVar PMID:10900517
- Cdk10 (cyclin-dependent kinase 10): ISO from ClinVar PMID:25741868
- Cdk13 (cyclin-dependent kinase 13): ISO from ClinVar PMID:25741868
- Chd4 (chromodomain helicase DNA binding protein 4): ISO from ClinVar PMID:25741868
- Chd7 (chromodomain helicase DNA binding protein 7): ISO from ClinVar PMID:16763960
- Col1a2 (collagen type I alpha 2 chain): ISO from ClinVar PMID:16705691
- Commd8 (COMM domain containing 8): ISO from ClinVar PMID:25741868
- Cplane1 (ciliogenesis and planar polarity effector complex subunit 1): ISO from ClinVar PMID:25741868
- Ddx3x (DEAD-box helicase 3, X-linked): ISO from ClinVar PMID:25741868
- Depdc5 (DEP domain containing 5, GATOR1 subcomplex subunit): ISO from ClinVar PMID:25741868
- Dhx15 (DEAH-box helicase 15): ISO from ClinVar PMID:25741868
- Dnase1l3 (deoxyribonuclease 1L3): ISO from ClinVar PMID:25741868
- Dync2i1 (dynein 2 intermediate chain 1): ISO from ClinVar PMID:25741868
- Ehmt1 (euchromatic histone lysine methyltransferase 1): ISO from ClinVar PMID:25741868
- Ep300 (EP300 lysine acetyltransferase): ISO from ClinVar PMID:25741868
- Flna (filamin A): ISO from ClinVar PMID:12612583
- Fryl (FRY like transcription coactivator): ISO from ClinVar PMID:25741868
- Gata6 (GATA binding protein 6): ISO from ClinVar PMID:24385578
- Hpgd (15-hydroxyprostaglandin dehydrogenase): ISO from ClinVar PMID:24533558
- Huwe1 (HECT, UBA and WWE domain containing E3 ubiquitin protein ligase 1): ISO from ClinVar PMID:25741868
- Inpp5e (inositol polyphosphate-5-phosphatase E): ISO from ClinVar PMID:15786477
- Irx4 (iroquois homeobox 4): ISO from ClinVar PMID:25741868
- Kansl1 (KAT8 regulatory NSL complex subunit 1): ISO from ClinVar PMID:24056718
- Kmt2d (lysine methyltransferase 2D): ISO from ClinVar PMID:25741868
- Krt9 (keratin 9): ISO from ClinVar PMID:22262370
- Kynu (kynureninase): ISO from ClinVar PMID:25741868
- Lztr1 (leucine zipper like post translational regulator 1): ISO from ClinVar PMID:25741868
- Magel2 (MAGE family member L2): ISO from ClinVar PMID:25741868
- Med13l (mediator complex subunit 13L): ISO from ClinVar PMID:25741868
- Mefv (MEFV innate immunity regulator, pyrin): ISO from ClinVar PMID:10090880
- Mid1 (midline 1): ISO from ClinVar PMID:25741868
- Mrtfb (myocardin related transcription factor B): ISO from ClinVar PMID:25741868
- Myh11 (myosin heavy chain 11): ISO PMID:16444274; ISO PMID:27418595
- Myocd (myocardin): ISS from MouseDO
- Myrf (myelin regulatory factor): ISO from ClinVar PMID:25741868
- Myt1l (myelin transcription factor 1-like): ISO from ClinVar PMID:25741868
- Nhs (NHS actin remodeling regulator): ISO from ClinVar PMID:14564667
- Notch2 (notch receptor 2): ISO from ClinVar PMID:19445024
- Nppa (natriuretic peptide A): ISO from CTD PMID:1421905
- Nsd2 (nuclear receptor binding SET domain protein 2): ISO from ClinVar PMID:23823660
- Pex2 (peroxisomal biogenesis factor 2): ISO from ClinVar PMID:10528859
- Pi4ka (phosphatidylinositol 4-kinase alpha): ISO from ClinVar PMID:25741868
- Pigq (phosphatidylinositol glycan anchor biosynthesis, class Q): ISO from ClinVar PMID:16199547
- Pkd2 (polycystin 2, transient receptor potential cation channel): ISO from ClinVar PMID:25741868
- Pqbp1 (polyglutamine binding protein 1): ISO from ClinVar PMID:25741868
- Prdm6 (PR/SET domain 6): ISO from CTD
- Ptger4 (prostaglandin E receptor 4): ISO PMID:9600059
- Ptgis (prostaglandin I2 synthase): ISO from CTD PMID:19336370 | susceptibility, ISO PMID:19336370
- Ptpn11 (protein tyrosine phosphatase, non-receptor type 11): ISO from ClinVar PMID:11704759
- Slc12a2 (solute carrier family 12 member 2): ISO from ClinVar PMID:25741868
- Slc2a10 (solute carrier family 2 member 10): ISO from ClinVar PMID:16550171
- Smc1a (structural maintenance of chromosomes 1A): ISO from ClinVar PMID:25741868
- Sox17 (SRY-box transcription factor 17): ISO PMID:33794346
- Syne1 (spectrin repeat containing nuclear envelope protein 1): ISO from ClinVar PMID:25741868
- Tbcd (tubulin folding cofactor D): ISO from ClinVar PMID:25741868
- Tfap2b (transcription factor AP-2 beta): ISO from CTD PMID:10802654; ISS from MouseDO | susceptibility, ISO PMID:10802654
- Tlr9 (toll-like receptor 9): ISO from ClinVar PMID:32641753
- Tnfrsf13b (TNF receptor superfamily member 13B): ISO from ClinVar PMID:16007086
- Tnrc6b (trinucleotide repeat containing adaptor 6B): ISO from ClinVar PMID:25741868
- Traf1 (TNF receptor-associated factor 1): ISO from CTD PMID:19336370
- Trio (trio Rho guanine nucleotide exchange factor): ISO from ClinVar PMID:25741868
- Trpv4 (transient receptor potential cation channel, subfamily V, member 4): ISO from ClinVar PMID:22675077
- Tuba1a (tubulin, alpha 1A): ISO from ClinVar PMID:25741868
- Ube3b (ubiquitin protein ligase E3B): ISO from ClinVar PMID:25741868
- Xrcc4 (X-ray repair cross complementing 4): ISO from ClinVar PMID:25741868

Genes annotated directly: ISO from ClinVar (20):
Adnp, Brpf1, Crebbp, Ctnnb1, Cyp11a1, Ezh2, Fgfr1, Frem2, Kmt2a, Kmt5b, Msto1, Myo15a, Nsd1, Pak3, Puf60, Rock2, Smarce1, Snrnp200, Tbx1, Zic3

Further genes annotated to more specific terms (5):
Nde1, Slc25a24, Bmerb1, Cep20, Tsc1
